TEAD1 (TEA domain transcription factor 1)
Homo sapiens, ChEA3 tissue library, colon

Content: genes co-expressed with the factor in samples of this tissue

Co-expressed genes (300):
FBXO30, KATNAL1, WWC2, CORO1C, CAMSAP2, PKD2, RBFOX2, CLASP1, FHOD3, CEP170, MAP1A, CAP2, FGF2, SACS, AC013461.1, MRAS, SLC35B4, CFL2, ZFHX4, STX2, SPIRE1, ENAH, SOCS5, MBNL2, DYNC2H1,
TWSG1, LAMC1, RASSF8, MAP4K3, MAP1B, PCDHGC5, PSME4, CLIP4, SETD7, PCDHGA7, NEK7, QSER1, GLI2, AKAP11, SLIT2, FBN1, ZDBF2, NACC2, PALLD, CALU, SEPTIN11, FAM171B, ROR1, PARVA, AKT3,
SMARCA1, FRMD6, BBX, TMEM47, CACNA2D1, CCDC80, KIRREL1, PRKD1, FERMT2, GNAI1, ZNF280C, PTPN11, BACE1, MN1, ZKSCAN8, SAMD4A, GNPDA2, HMCN1, KPNA4, VEZF1, VCL, DDR2, MTCL1, WDR35, ATP2B4,
SCRN1, PTPN14, BPNT2, UBE4B, SCAND3P1, PCDH7, AIDA, PCDHGB9P, RC3H2, FAM13B, CTD-2010I16.1, TSLIG3A, CCSER2, C2CD2, TJP1, ZMYM4, SGCB, KPNA3, CBX5, CLMP, MXRA7, CC2D2A, AR, GSK3B, CDC42EP3,
HACD1, EHBP1, NCKAP1, UCHL1, RAB11FIP2, ZEB1, CDC73, RFX7, TRPC1, ERC1, DIP2C, RNF217, TNRC6A, ARHGAP10, RIMOC1, PBX3, ABCC4, EPG5, DIXDC1, MAP4, VGLL3, SPOCK1, RAB23, BAG2, NFAT5,
MACF1, ALCAM, TET1, POPDC3, ZC3H13, HUWE1, USP47, BLTP3B, CPED1, PIK3CA, FXR1, RAB3B, MICU3, JCAD, TPM1, PYGO1, RBM24, PURA, CALD1, LRP6, WNK1, RP11-309L24.6, CCDC136, ZNF106, TASOR2,
NKIRAS1, BRAF, TAF3, ARID5B, PGBD1, MLLT10, PREPL, NTM, LOX, ICE1, CLIC4, AMOTL1, KCTD3, KLHL29, CCND1, CHRM2, SVEP1, TMEM245, PCDHGB3, ATP13A3, RBPJ, SMAD5, DGKI, TTC3P1, CSNK2A2,
ANKRD50, SPIN1, MOB1B, MTMR9, RAB11FIP1P1, TANC2, WDFY3, MSRB3, CDON, TRIM23, VCAN, ATP11C, ZHX3, RANBP9, MTCL2, TNPO1, SLC41A1, NPR2, POPDC1, PIK3C2A, SPDL1, RSF1, STC2, DZIP1L, IPO5,
KCND2, INHBA, TWIST2, WASF1, TGFBR1, PRKD3, UBXN7, PPP1R12A, CDK14, SEMA3A, ZNF804A, PPP1R3C, ITGB1P1, JMY, PSMD5, DLC1, AASS, CDC42BPA, SHISAL1, RPRD1A, EID1, GDF6, CLOCK, UBFD1, SLC9B2,
GREM1, CCDC50, WDCP, GPR180, ARHGAP35, COL12A1, VEGFC, UBQLN1, MAP4K5, KMT2A, RP11-136F16.2, CLGN, DOK5, NOTCH2, FAT4, OTUD4, PRNP, MED13L, YWHAG, ZMAT3, C1orf198, ENOX1, KCNK2, INVS, PRKCA,
TULP3, ITGBL1, LATS1, FKTN, GMPS, EIF5A2, RP11-762B21.5, NEXN, SLC25A32, CACHD1, TENM3, COPS2, DCLK2, ANTXR1, PAFAH1B1, LRRC58, NCAM2, RP11-187C18.3, SULF1, DDTP1, FRS2, PCOLCE2, SYNC, GTF3C4, SERPINE2,
FAM180A, PIP5K1A, AFF4, ANKRD61, CDH2, RNF150, RP11-62J1.3, MKX, BDNF, NUP153, ADAM12, USP32, PIP4K2B, MYOF, HEG1, TAF9B, CMYA5, CCDC88A, NFIX, AC008522.1, AHCTF1, ZNF609, ANO6, PCNX1, CDK6
